Organism: Rattus norvegicus
Source: miRDB v6.0
Method: targets predicted by MirTarget, scored from 50 to 100; a score above 80 is most likely real

Predicted targets, score 80 to 90 (37):
Arl6ip6, C5h8orf34, C9orf72, Card19, Copg2, Crem, Crppa, Cxxc4, Dmrta1, Fat1, Fbxo48, Foxc1, Gphn, Lrrc4c, Lypd6b, Nacc2, Ndrg4, Npas2, Nup153, Nup160, Nxph1, Otud4, Pdcd10, Rbl2, Serpina5,
Sipa1l1, Slc4a3, Smad1, Smarcad1, Steep1, Sumo1, Tank, Tfpi, Tll1, Tnrc6b, Tsr2, Vwc2

Predicted targets, score 90 to 100 (19):
- Akirin1 (akirin 1)
- Anks1b (ankyrin repeat and sterile alpha motif domain containing 1B)
- Cntn3 (contactin 3)
- Dusp10 (dual specificity phosphatase 10)
- Hipk1 (homeodomain interacting protein kinase 1)
- Ing2 (inhibitor of growth family, member 2)
- Kcnv1 (potassium voltage-gated channel modifier subfamily V member 1)
- Kera (keratocan)
- Lrat (lecithin retinol acyltransferase)
- Lrrn1 (leucine rich repeat neuronal 1)
- Mapk1 (mitogen activated protein kinase 1)
- Myh10 (myosin heavy chain 10)
- Nova1 (NOVA alternative splicing regulator 1)
- Phex (phosphate regulating endopeptidase X-linked)
- Pir (pirin)
- Ptgr2 (prostaglandin reductase 2)
- Rlig1 (RNA 5'-phosphate and 3'-OH ligase 1)
- Slc12a3 (solute carrier family 12 member 3)
- Trim2 (tripartite motif-containing 2)

microRNA: rno-miR-6330
